Organism: Homo sapiens
Source: Gene Ontology annotations
Aspect: biological process
Evidence codes: IDA direct assay

Genes annotated directly (2):
- B4GALT4 (beta-1,4-galactosyltransferase 4): involved in, IDA PMID:9792633
- B4GALT6 (beta-1,4-galactosyltransferase 6): involved in, IDA PMID:10320813

GO term: lactosylceramide biosynthetic process
The chemical reactions and pathways resulting in the formation of lactosylceramides that begins with the synthesis of a disaccharide core 4-Gal-beta-1,4-Glc-ceramide. This core can be further elongated with the sequential addition of various carbohydrate units and is also the precursor for the synthesis of gangliosides, globosides and isoglobosides.
Identifier: GO:0001572
Synonyms: lacto-series glycosphingolipid biosynthesis; lactosylceramide anabolism; lactosylceramide biosynthesis; lactosylceramide formation; lactosylceramide synthesis
Parent terms: is a glycosphingolipid biosynthetic process; is a ceramide biosynthetic process
